Organism: Homo sapiens
Source: Harmonizome dataset PFOCR Pathway Figure Associations 2023
Set type: pathway

Genes (12):
- CDKN2A (cyclin dependent kinase inhibitor 2A)
- DOCK8-AS1 (DOCK8 antisense RNA 1)
- EGFR (epidermal growth factor receptor)
- EP300 (EP300 lysine acetyltransferase)
- ERBB2 (erb-b2 receptor tyrosine kinase 2)
- MDM2 (MDM2 proto-oncogene)
- MKI67 (marker of proliferation Ki-67)
- MRTFA (myocardin related transcription factor A)
- NF1 (neurofibromin 1)
- PTEN (phosphatase and tensin homolog)
- SERPINA3 (serpin family A member 3)
- TP53 (tumor protein p53)

Set: PMC3102606__F4
Pathway context for RME modules found in glioblastoma (Pathway Figure Optical Character Recognition, )
Study: PMC3102606
Link: https://pfocr.wikipathways.org/figures/PMC3102606__F4.html
